# immunodeficiency 40

Organism: Drosophila melanogaster
Source: Alliance of Genome Resources disease annotations
Evidence codes: IEA electronic annotation

A combined T cell and B cell immunodeficiency characterized by reduced T-cell number and function, with variable defects in B-cell and NK-cell function resulting in onset in early childhood of invasive bacterial and viral infections that has material basis in homozygous or compound heterozygous mutation in the DOCK2 gene on chromosome 5q35.1.

Associated genes (1):
- mbc (myoblast city): implicated via orthology, IEA based on DOCK2 (Hsa)

Identifier: DOID:0111951
Synonyms: DOCK2 deficiency; IMD40
Parent terms: is a autosomal recessive disease; is a combined T cell and B cell immunodeficiency
